Onapristone
Homo sapiens, DSigDB

Evidence: Therapeutic Target Database

Inhibitor (6):
AR, ESR1, ESR2, NR3C1, NR3C2, PGR
